# tRNA-dihydrouridine47 synthase activity

Organism: Canis lupus familiaris
Source: Gene Ontology annotations
Aspect: molecular function
Evidence codes: IEA electronic annotation

Catalysis of the reaction: a 5,6-dihydrouracil47 in tRNA + NAD(P) = H+ + a uracil47 in tRNA + NAD(P)H.

Genes annotated directly (1):
- DUS3L (dihydrouridine synthase 3 like): enables, IEA

Identifier: GO:0102265
Parent terms: is a tRNA dihydrouridine synthase activity
